# mesodermal cell fate commitment

Organism: Caenorhabditis elegans
Source: Gene Ontology annotations
Aspect: biological process
Evidence codes: IEA electronic annotation

The cell differentiation process that results in commitment of a cell to become part of the mesoderm.

Genes annotated directly (1):
- let-381 (Forkhead box protein F): involved in, IEA

Further genes annotated to more specific terms (13):
ceh-20, ceh-34, ceh-51, drag-1, end-3, eya-1, fozi-1, hlh-8, pop-1, sem-2, sys-1, tbx-35, unc-62

Identifier: GO:0001710
Synonyms: mesoderm cell fate commitment
Parent terms: is a cell fate commitment involved in formation of primary germ layer; part of mesodermal cell differentiation
Child terms with annotated genes: mesodermal cell fate determination (1); mesodermal cell fate specification (14)
